COPD deregulated
Homo sapiens, miEAA, Published Diseases mature

microRNAs (188):
hsa-let-7a-5p hsa-let-7d-3p hsa-let-7e-3p hsa-let-7g-3p hsa-miR-103a-3p hsa-miR-105-3p hsa-miR-106a-5p hsa-miR-107 hsa-miR-1179 hsa-miR-1181 hsa-miR-1183 hsa-miR-1226-5p hsa-miR-1228-3p hsa-miR-1233-3p hsa-miR-1246 hsa-miR-1247-5p hsa-miR-1249-3p hsa-miR-1258 hsa-miR-125a-3p hsa-miR-1267 hsa-miR-1276 hsa-miR-128-3p hsa-miR-129-2-3p hsa-miR-1291 hsa-miR-1295a
hsa-miR-1301-3p hsa-miR-1303 hsa-miR-130b-5p hsa-miR-135a-5p hsa-miR-136-5p hsa-miR-139-5p hsa-miR-140-5p hsa-miR-141-3p hsa-miR-143-3p hsa-miR-144-3p hsa-miR-144-5p hsa-miR-145-3p hsa-miR-145-5p hsa-miR-146b-3p hsa-miR-1470 hsa-miR-151a-3p hsa-miR-151a-5p hsa-miR-152-3p hsa-miR-1537-3p hsa-miR-17-5p hsa-miR-181d-5p hsa-miR-182-3p hsa-miR-182-5p hsa-miR-183-5p hsa-miR-184
hsa-miR-185-5p hsa-miR-188-3p hsa-miR-188-5p hsa-miR-1909-5p hsa-miR-1912-3p hsa-miR-192-5p hsa-miR-193a-3p hsa-miR-194-3p hsa-miR-194-5p hsa-miR-197-3p hsa-miR-199a-5p hsa-miR-200a-5p hsa-miR-200b-3p hsa-miR-200b-5p hsa-miR-202-3p hsa-miR-204-5p hsa-miR-205-5p hsa-miR-20a-5p hsa-miR-20b-5p hsa-miR-212-3p hsa-miR-214-3p hsa-miR-215-5p hsa-miR-216a-5p hsa-miR-216b-5p hsa-miR-217-5p
hsa-miR-218-1-3p hsa-miR-222-3p hsa-miR-224-5p hsa-miR-23a-3p hsa-miR-23b-3p hsa-miR-24-1-5p hsa-miR-24-2-5p hsa-miR-27a-3p hsa-miR-28-3p hsa-miR-28-5p hsa-miR-297 hsa-miR-300 hsa-miR-302c-3p hsa-miR-32-5p hsa-miR-320a-3p hsa-miR-323a-3p hsa-miR-326 hsa-miR-330-3p hsa-miR-330-5p hsa-miR-331-3p hsa-miR-340-3p hsa-miR-342-5p hsa-miR-345-5p hsa-miR-34a-3p hsa-miR-34b-5p
hsa-miR-361-5p hsa-miR-362-5p hsa-miR-369-5p hsa-miR-373-3p hsa-miR-374a-3p hsa-miR-374a-5p hsa-miR-374b-5p hsa-miR-376a-5p hsa-miR-380-3p hsa-miR-380-5p hsa-miR-383-5p hsa-miR-384 hsa-miR-410-3p hsa-miR-423-3p hsa-miR-432-5p hsa-miR-449a hsa-miR-452-3p hsa-miR-454-3p hsa-miR-455-3p hsa-miR-489-3p hsa-miR-491-3p hsa-miR-492 hsa-miR-497-3p hsa-miR-497-5p hsa-miR-498-5p
hsa-miR-499a-3p hsa-miR-499a-5p hsa-miR-508-3p hsa-miR-508-5p hsa-miR-509-5p hsa-miR-512-5p hsa-miR-513b-5p hsa-miR-514a-3p hsa-miR-515-3p hsa-miR-515-5p hsa-miR-516a-3p hsa-miR-518b hsa-miR-518c-5p hsa-miR-520b-3p hsa-miR-520e-3p hsa-miR-548a-3p hsa-miR-548d-3p hsa-miR-548o-3p hsa-miR-548p hsa-miR-553 hsa-miR-554 hsa-miR-556-3p hsa-miR-558 hsa-miR-564 hsa-miR-571
hsa-miR-574-3p hsa-miR-576-3p hsa-miR-576-5p hsa-miR-586 hsa-miR-593-5p hsa-miR-596 hsa-miR-597-5p hsa-miR-606 hsa-miR-612 hsa-miR-620 hsa-miR-621 hsa-miR-622 hsa-miR-623 hsa-miR-624-3p hsa-miR-624-5p hsa-miR-627-5p hsa-miR-631 hsa-miR-633 hsa-miR-634 hsa-miR-636 hsa-miR-639 hsa-miR-646 hsa-miR-650 hsa-miR-654-5p hsa-miR-658
hsa-miR-663b hsa-miR-7-1-3p hsa-miR-767-5p hsa-miR-770-5p hsa-miR-873-5p hsa-miR-874-3p hsa-miR-875-3p hsa-miR-885-5p hsa-miR-92a-1-5p hsa-miR-92a-3p hsa-miR-934 hsa-miR-95-3p hsa-miR-99a-3p
